Gene list: Activation of RAC1
Species: Homo sapiens
Database: Harmonizome dataset Reactome Pathways 2024
Link: https://reactome.org/PathwayBrowser/#/R-HSA-428540
Set type: pathway
Association: protein-pathway associations from curated pathways
Measurement: association by literature curation

Genes (13):
PAK5, ROBO1, PAK2, NCK2, SOS1, PAK6, PAK4, PAK3, PAK1, NCK1, SOS2, RAC1, SLIT2
